ZNF215 (zinc finger protein 215)
Homo sapiens, ChEA3 tissue library, muscle

Content: genes co-expressed with the factor in samples of this tissue

Co-expressed genes (300):
AP3B1, DOCK7, FUT8, GNAI3, LRRC34, POP1, CTSC, ARMC10, PPAT, AC010091.1, SLC25A32, CHEK1, SMIM15, CENPL, SRPK1, IFT57, CHEK2, HTR7P1, SLC25A24, GLB1L, CENPI, PCLAF, TDP1, UGDH, CEP135,
PLOD2, CENPK, RAB8A, AC098614.2, UTP6, SLFN12, HEPHL1, C5orf34, TAF1A, SLC35F2, HACD3, RCN1, CEP152, TP53RK, MTAP, ZNF560, CASP8, CEP76, RLIG1, RPGRIP1L, NECAP2, SPDL1, DNAH14, ADTRP, RAD21L1,
NPM1, PLA2G4A, RP11-686D22.7, DTYMK, AC009237.8, ANXA1, SRPRB, CFAP43, IFT56, STIL, DUSP18, NRIP3, PPIP5K2, SPCS3, UBASH3B, UBA6, DDX18, HAUS6, CFAP206, TBL2, UMPS, MRPL3, PTGR1, EBNA1BP2, ULBP3,
DNAJC10, ERI1, EXOSC3, RARS1, SKA1, WDR35, DIS3, RP1, SOAT1, TARS1, PRELID3B, PUM3, ARMC9, DDX10, BMAL2, ZNF600, NUDCD2, TRIM6, RECQL, PGAM1P7, SPRING1, SMURF2, DCAF13, SMOX, B4GALT4,
GFPT2, SPATA31H1, ADSS2, ANKRD7, DNAAF11, GYPE, RHEBP2, CFAP45, MROH9, RAN, HERC4, COPB2, ANKRD18B, MOSPD2, SATB2, FKTN, FAM216A, CRACR2A, KRT18P59, BBS7, TTC29, DNAH5, FAIM, BRIP1, NANP,
ABRACL, PMS2, FIRRM, CDC27, ORAI2, SLC17A5, PLPP6, ANKRD42, ZNF281, MCFD2, TMED2, BPNT1, UTP25, ZDHHC13, IKBKE, MEAK7, SMS, HFE, ARPC5, GNL2, SH2D4A, RP11-561B11.2, TTPAL, DYNC2LI1, STX12,
MILR1, C10orf90, RFX8, HTR1D, RUMY1, OSTF1, EPGN, ZWILCH, HSD17B7, AC112198.1, SSB, ARCN1, BRCA2, CRK, POLR3G, QTRT2, SLC35G2, ETF1, PHTF1, RFWD3, XYLB, WDR3, MTCL3, VIRMA, TOR1B,
FCF1, CCDC15, TCEA1P4, RAD18, SLC33A1, FANCB, ATP6V1C1, WDR36, CCT5, CFAP299, LRRIQ1, SEC23B, NUP50, ARHGAP22, SAAL1, ACRV1, PSMD14, TMED8, RSPRY1, TMF1, ASAH2, TRIM61, NEIL3, RP11-296E7.1, TTC5,
WDR55, MFSD1, ENTPD7, AC009487.6, TFPI, MED23, SERPINB8, STX2, TNPO1, DCAF13P3, HDX, CDYL2, UGGT2, SERPINB7, MANF, CAPN2, DNAJC25, TLR6, CCT2, RAET1K, CUL4B, NANS, SLC39A11, ARHGEF35, COPZ1,
TCP11L1, GPX8, EIF3B, UNC45A, GORAB, GPR180, OVCH1, SNX29P1, AL022067.1, PRMT3, STAMBPL1, ELOVL4, HPSE, NDC80, TEX10, ATR, DDX55, APTX, SPTLC1, DHX8, SLC35D4, POC1A, BAZ1A, DZANK1, MANEA,
SRSF9, FBXO22, CD2AP, CTD-2319I12.10, RP2, SRP72, LMAN1, RGS17, ALDH18A1, SEH1L, TMX1, FCRLB, SOCS4, CGAS, FGF5, ATP11C, TGM4, SLC10A7, YES1, WDR75, RIPPLY2, PNLIPRP3, PI4K2B, ARPC3, AP1S3,
MREG, ABCE1, TMED3, PARN, STK16, DYRK3, SLC20A1, TRABD2A, ANO10, ESCO2, DNAJC22, CENPCP1, SGTB, TMOD3, PRPF40A, SPRED3, YAP1P1, PABPC1P2, NXT2, C4orf33, ACTG1, SLC35A5, GPHRA, MCMBP, NUS1
